Organism: Homo sapiens
Source: Gene Ontology annotations
Aspect: biological process
Further genes annotated only to more specific terms: 427
Evidence codes: IBA biological aspect of ancestor; IDA direct assay; IEA electronic annotation; IGI genetic interaction; IMP mutant phenotype; ISS sequence or structural similarity; NAS non-traceable author statement; TAS traceable author statement

Genes annotated directly (73):
- APC2 (APC regulator of Wnt signaling pathway 2): involved in, IMP PMID:25753423
- ATAT1 (alpha tubulin acetyltransferase 1): involved in, IBA; IEA
- ATXN3 (ataxin 3): acts upstream of or within, IMP PMID:20637808
- ATXN7 (ataxin 7): involved in, IMP PMID:22100762; IBA
- BBS4 (Bardet-Biedl syndrome 4): involved in, ISS; IEA
- BCCIP (BRCA2 and CDKN1A interacting protein): involved in, IMP PMID:28394342; IEA
- CAMSAP1 (calmodulin regulated spectrin associated protein 1): involved in, IDA PMID:24486153; IDA PMID:24706919; IEA
- CAMSAP2 (calmodulin regulated spectrin associated protein family member 2): involved in, IMP PMID:23169647; IDA PMID:24486153; IDA PMID:24706919; IDA PMID:24908486; 2 more
- CAMSAP3 (calmodulin regulated spectrin associated protein family member 3): involved in, IMP PMID:23169647; IDA PMID:24486153; IDA PMID:27693509; IEA
- CCDC170 (coiled-coil domain containing 170): involved in, IDA PMID:28687497; IBA
- CCDC8 (coiled-coil domain containing 8 subunit of 3M complex): involved in, IMP PMID:24793695; NAS PMID:24793695; IBA
- CDK1 (cyclin dependent kinase 1): involved in, TAS PMID:21655336
- CDK5 (cyclin dependent kinase 5): involved in, TAS PMID:17491008
- CDK5R1 (cyclin dependent kinase 5 regulatory subunit 1): involved in, TAS PMID:17491008
- CDK5RAP2 (CDK5 regulatory subunit associated protein 2): involved in, IDA PMID:17959831; IEA
- CFAP100 (cilia and flagella associated protein 100): involved in, IDA PMID:37192300
- CFAP44 (cilia and flagella associated protein 44): acts upstream of or within, IDA PMID:28887034
- CLASP1 (cytoplasmic linker associated protein 1): involved in, IGI with CLASP2 PMID:15631994; IMP PMID:24859005
- CLASP2 (cytoplasmic linker associated protein 2): involved in, IMP PMID:24859005; IMP PMID:26003921
- CSTPP1 (centriolar satellite-associated tubulin polyglutamylase complex regulator 1): involved in, IDA PMID:34782749
- CUL7 (cullin 7): involved in, IMP PMID:24793695; NAS PMID:24793695; IEA
- CUL9 (cullin 9): involved in, IMP PMID:24793696; IEA
- DISC1 (DISC1 scaffold protein): involved in, IMP PMID:18955030
- DOCK7 (dedicator of cytokinesis 7): involved in, IMP PMID:16982419
- DRC4 (dynein regulatory complex subunit 4): involved in, ISS; IEA
- DST (dystonin): involved in, IDA PMID:10428034; IEA
- EML1 (EMAP like 1): involved in, ISS; IBA; IEA
- FER (FER tyrosine kinase): involved in, IMP PMID:12972546
- GAPDH (glyceraldehyde-3-phosphate dehydrogenase): involved in, ISS
- GAS2L3 (growth arrest specific 2 like 3): involved in, IDA PMID:21561867
- KIF2A (kinesin family member 2A): involved in, IGI with TTBK2 (regulates cell migration) PMID:26323690
- KNSTRN (kinetochore localized astrin (SPAG5) binding protein): involved in, IMP PMID:26242911
- LRRC49 (leucine rich repeat containing 49): involved in, IDA PMID:34782749
- MAP1A (microtubule associated protein 1A): involved in, IEA; ISS (occurs in Purkinje cell; occurs in Purkinje cell layer of cerebellar cortex; occurs in dendritic microtubule; occurs in Purkinje cell; occurs in Purkinje cell layer of cerebellar cortex); IBA
- MAP1B (microtubule associated protein 1B): involved in, IEA; IBA
- MAP1S (microtubule associated protein 1S): involved in, IEA; IBA
- MAP2 (microtubule associated protein 2): involved in, ISS; IBA; IEA
- MAP4 (microtubule associated protein 4): involved in, IDA PMID:34782749; ISS; IBA
- MAP7 (microtubule associated protein 7): involved in, TAS PMID:8408219; IEA; IBA
- MAP7D1 (MAP7 domain containing 1): involved in, IEA; ISS; IBA
- MAP7D2 (MAP7 domain containing 2): involved in, IEA; ISS; IBA
- MAP7D3 (MAP7 domain containing 3): involved in, IDA PMID:22142902; IEA; IBA
- MAPT (microtubule associated protein tau): involved in, IDA PMID:1057175; NAS (occurs in neuron) PMID:28377597; IBA
- MARK1 (microtubule affinity regulating kinase 1): involved in, ISS PMID:9108484
- MARK4 (microtubule affinity regulating kinase 4): involved in, IMP PMID:14594945; ISS; IBA
- MID1 (midline 1): involved in, TAS PMID:10077590
- NAV3 (neuron navigator 3): involved in, IMP PMID:38977784
- OBSL1 (obscurin like cytoskeletal adaptor 1): involved in, IMP PMID:24793695; NAS PMID:24793695; IBA
- PAFAH1B1 (platelet activating factor acetylhydrolase 1b regulatory subunit 1): involved in, ISS PMID:10729324
- PCNT (pericentrin): involved in, IMP PMID:18955030
- PHLDB2 (pleckstrin homology like domain family B member 2): involved in, IMP PMID:24859005
- PRC1 (protein regulator of cytokinesis 1): involved in, IEA; IBA
- RNF19A (ring finger protein 19A, RBR E3 ubiquitin protein ligase): involved in, TAS PMID:11237715
- SON (SON DNA and RNA binding protein): acts upstream of, IMP PMID:21504830
- SPATA7 (spermatogenesis associated 7): involved in, IBA; IEA
- SSNA1 (SS nuclear autoantigen 1): involved in, IDA PMID:34970964; ISS
- TAOK1 (TAO kinase 1): involved in, IMP PMID:12639963
- TBCE (tubulin folding cofactor E): involved in, IMP PMID:27666369; IBA
- TEDC1 (tubulin epsilon and delta complex 1): involved in, IDA PMID:40067174
- TEDC2 (tubulin epsilon and delta complex 2): involved in, IDA PMID:40067174
- TPGS1 (tubulin polyglutamylase complex subunit 1): involved in, IDA PMID:34782749
- TPGS2 (tubulin polyglutamylase complex subunit 2): involved in, IDA PMID:34782749
- TTBK2 (tau tubulin kinase 2): involved in, IGI with KIF2A (regulates cell migration) PMID:26323690
- TTLL1 (TTL family tubulin polyglutamylase complex subunit L1): involved in, IDA PMID:34782749
- TUBA1A (tubulin alpha 1a): involved in, IBA; IEA
- TUBA1B (tubulin alpha 1b): involved in, IDA PMID:34996871; IBA
- TUBB3 (tubulin beta 3 class III): involved in, IDA PMID:34996871; IBA
- TUBD1 (tubulin delta 1): involved in, IDA PMID:40067174; IBA
- TUBE1 (tubulin epsilon 1): involved in, IDA PMID:40067174; IBA
- TUBG1 (tubulin gamma 1): involved in, TAS PMID:1904010
- ULK4 (unc-51 like kinase 4): acts upstream of or within, IMP PMID:24284070 | involved in, IEA
- UXT (ubiquitously expressed prefoldin like chaperone): involved in, IMP PMID:16221885
- ZPR1 (ZPR1 zinc finger): involved in, ISS; IEA

Genes annotated directly: involved in, IBA (53):
- EML3 (EMAP like 3)
- TUBA8 (tubulin alpha 8)
- TOGARAM1 (TOG array regulator of axonemal microtubules 1)
- EML2 (EMAP like 2)
- CALML6 (calmodulin like 6)
- CDC14B (cell division cycle 14B)
- CETN3 (centrin 3)
- TUBB2B (tubulin beta 2B class IIb)
- KIFBP (kinesin family binding protein)
- PARD3B (par-3 family cell polarity regulator beta)
- TTLL2 (tubulin tyrosine ligase like 2)
- PPP2R3C (protein phosphatase 2 regulatory subunit B''gamma)
- TUBA3D (tubulin alpha 3d)
- DYNC1LI2 (dynein cytoplasmic 1 light intermediate chain 2)
- TUBB1 (tubulin beta 1 class VI)
- TTLL11 (tubulin tyrosine ligase like 11)
- CETN2 (centrin 2)
- TUBAL3 (tubulin alpha like 3)
- TOGARAM2 (TOG array regulator of axonemal microtubules 2)
- TUBB (tubulin beta class I)
- TUBB8 (tubulin beta 8 class VIII)
- EFCAB11 (EF-hand calcium binding domain 11)
- TBCC (tubulin folding cofactor C)
- MARK3 (microtubule affinity regulating kinase 3)
- CALML5 (calmodulin like 5)
- DCLK2 (doublecortin like kinase 2)
- CALML4 (calmodulin like 4)
- TBCD (tubulin folding cofactor D)
- TUBA4A (tubulin alpha 4a)
- TUBB4B (tubulin beta 4B class IVb)
- DYNC1LI1 (dynein cytoplasmic 1 light intermediate chain 1)
- TUBA3E (tubulin alpha 3e)
- TUBB2A (tubulin beta 2A class IIa)
- CDC14A (cell division cycle 14A)
- TBCEL (tubulin folding cofactor E like)
- TUBA1C (tubulin alpha 1c)
- TXNDC9 (thioredoxin domain containing 9)
- SIK3 (SIK family kinase 3)
- MARK2 (microtubule affinity regulating kinase 2)
- TTLL9 (tubulin tyrosine ligase like 9)
- EML4 (EMAP like 4)
- CDC14C (cell division cycle 14C)
- TTL (tubulin tyrosine ligase)
- TUBA3C (tubulin alpha 3c)
- TUBB4A (tubulin beta 4A class IVa)
- PARD3 (par-3 family cell polarity regulator)
- HAUS6 (HAUS augmin like complex subunit 6)
- TUBB8B (tubulin beta 8B)
- CGN (cingulin)
- TTLL7 (tubulin tyrosine ligase like 7)
- TTLL4 (tubulin tyrosine ligase like 4)
- TUBB6 (tubulin beta 6 class V)
- CETN1 (centrin 1)

Genes annotated directly: involved in, IEA (10):
- MAP10 (microtubule associated protein 10)
- MAP6D1 (MAP6 domain containing 1)
- NUSAP1 (nucleolar and spindle associated protein 1)
- MAP6 (microtubule associated protein 6)
- TUBGCP3 (tubulin gamma complex component 3)
- TUBGCP4 (tubulin gamma complex component 4)
- TUBGCP6 (tubulin gamma complex component 6)
- TUBGCP5 (tubulin gamma complex component 5)
- TUBGCP2 (tubulin gamma complex component 2)
- AURKA (aurora kinase A)

Shown not to apply (1):
- MARK4 : involved in, IMP PMID:23400999

Complexes and other annotated entities (2):
- Centriole forming tubulin complex: involved in, IDA PMID:40067174
- 3M complex: involved in, NAS PMID:24793695

GO term: microtubule cytoskeleton organization
A process that is carried out at the cellular level which results in the assembly, arrangement of constituent parts, or disassembly of cytoskeletal structures comprising microtubules and their associated proteins.
Identifier: GO:0000226
Synonyms: microtubule cytoskeleton organisation
Parent terms: is a cytoskeleton organization; is a microtubule-based process
Child terms with annotated genes: microtubule bundle formation (126); microtubule nucleation (33); spindle organization (165); modulation of microtubule cytoskeleton involved in cerebral cortex radial glia guided migration (4); establishment or maintenance of microtubule cytoskeleton polarity (4); microtubule organizing center organization (109); microtubule polymerization or depolymerization (65); cytoplasmic microtubule organization (65); microtubule anchoring (24); microtubule severing (11); establishment of spindle localization (58); microtubule cytoskeleton organization involved in establishment of planar polarity (3); microtubule cytoskeleton organization involved in mitosis (136)
